Organism: Homo sapiens
Source: Enrichr library Rare Diseases AutoRIF ARCHS4 Predictions
Set type: genes associated with a disease
Resource: https://amp.pharm.mssm.edu/geneshot/

Genes (200):
ABCD1, ACSL1, AMDHD2, AMPD3, ANAPC2, ANPEP, ANXA11, AP5B1, AP5Z1, APH1A, APOBR, ARAP1, ARHGAP27, ARHGAP31, ARHGEF10L, ARHGEF11, ARHGEF2, ARSA, BCL3, C1QA, C1QC, C5AR1, CAPNS1, CAPZB, CCR1,
CCR5, CD163, CD68, CD81, CEBPB, CHMP4B, CHPF2, CLCN7, CMKLR1, CSF1R, CTDSP1, CTSA, CTSB, CTSD, CTSZ, CYBA, DNASE1L1, DNM2, EFHD2, EHBP1L1, EHD1, ELF4, ELL, EMILIN2, EML3,
ENG, ESRRA, FAM20C, FBRS, FCGRT, FLII, FURIN, GAA, GAK, GNAI2, GNB2, GNS, GRAMD1A, GRINA, GRK2, GRN, GSN, HCK, HELZ2, IFI30, IFNGR2, IL13RA1, INF2, ISY1-RAB43, KCNQ1,
KIAA2013, KLF13, LAMP1, LASP1, LGALS9, LILRB2, LILRB3, LRP1, LRP10, MAN2B1, MAP2K3, MAP3K11, MAPKAPK2, METRNL, MGAT1, MINK1, MMP14, MOB3C, MVP, MYH9, MYO9B, NADK, NAGLU, NCF2, NFKB2,
NINJ1, NPL, NUCB1, OGFR, OSCAR, PACSIN2, PARP10, PFKFB3, PIK3R5, PILRA, PLAUR, PLEKHM2, PLEKHO2, PLXNB2, PLXND1, PNPLA2, PNPLA6, PPARD, PPM1M, PPP1R12C, PPP1R18, PRKACA, PRKCD, PSAP, PXDC1,
PXN, RAB35, RAB5C, RAPGEF1, RARA, RELB, RHOG, RNF19B, RNH1, RRAS, RXRA, SBNO2, SDF4, SECTM1, SEPTIN9, SH3BP1, SH3BP5L, SIGLEC1, SIGLEC9, SIRPA, SLC15A3, SLC16A3, SLC36A1, SLC38A10, SLC43A2,
SPHK1, SPI1, SQOR, STAB1, STAT6, STK40, STXBP2, SUN2, TAOK2, TBC1D2B, TCIRG1, TFE3, TGFB1, TGOLN2, THEMIS2, TICAM1, TLN1, TLR2, TMBIM1, TMEM127, TMEM259, TNFAIP2, TNFRSF14, TNFRSF1A, TNFRSF1B,
TNFSF12, TNIP1, TNS3, TOM1, TPCN1, TRAPPC14, TRIM25, TRIM8, TRIP10, TSPAN4, TWF2, TYMP, TYROBP, UNC93B1, UPF1, USF2, VASP, VSIR, WDR1, WDR81, WDTC1, ZDHHC5, ZNF710, ZNF865, ZYX

Set: Leprechaunism
